Organism: Homo sapiens
Source: DisGeNET, all sources
Class: Acquired Abnormality

Score 0.1 to 0.3 (21):
- FBN1 (fibrillin 1)
- ABCC6 (ATP binding cassette subfamily C member 6)
- BRCA2 (BRCA2 DNA repair associated)
- COL1A1 (collagen type I alpha 1 chain)
- COL5A1 (collagen type V alpha 1 chain)
- COL5A2 (collagen type V alpha 2 chain)
- CRH (corticotropin releasing hormone)
- GNAS (GNAS complex locus)
- SMAD3 (SMAD family member 3)
- ENPP1 (ectonucleotide pyrophosphatase/phosphodiesterase 1)
- PRKACA (protein kinase cAMP-activated catalytic subunit alpha)
- PRKAR1A (protein kinase cAMP-dependent type I regulatory subunit alpha)
- SH3BP2 (SH3 domain binding protein 2)
- TGFBR1 (transforming growth factor beta receptor 1)
- TGFBR2 (transforming growth factor beta receptor 2)
- TP53 (tumor protein p53)
- CUL4B (cullin 4B)
- PDE8B (phosphodiesterase 8B)
- AIP (AHR interacting HSP90 co-chaperone)
- USP8 (ubiquitin specific peptidase 8)
- PDE11A (phosphodiesterase 11A)

Score below 0.1, mostly text-mined (128):
ELN, C1QL1, ESR1, KCNJ10, KCNQ1, GJB6, AR, SLC31A1, FN1, FOS, GJB2, GLP1R, NR3C1, LRP2, MMP2, MMP9, NPY, OXTR, SST, TJP1, RXFP3, ADCYAP1, PARP1, AIF1, ANK2,
AVPR1A, CALB1, CALB2, CALCA, CALCR, CASP3, CDH13, CLC, COL2A1, CRHR1, CSF1, CYP19A1, DCX, COCH, DRD2, E2F1, EGF, FGFR2, GABPA, GABRG3, GCG, GHR, GJB1, GLB1, GRM8,
HCRTR1, HIF1A, HOXB1, IDH2, IGF1, IL10, ITPR1, ITPR2, ITPR3, KCNE1, MITF, MMP3, MMP8, ABCC1, MYO7A, NFE2L2, NPY2R, NUCB2, OPRL1, CLDN11, PAX3, PCNA, PGR, PNOC, POMC,
POU2F2, S100A12, S100B, SLC2A3, SLC5A3, SLC6A4, SLC22A2, SLC22A4, SNCA, SOX10, ST2, SYP, TAC3, TBX1, TRBV20OR9-2, TH, TNF, TRH, TYR, VCAM1, TRPV1, BSND, EVI5, CUBN, NRP1,
PER2, NOL3, KCNQ4, DCLK1, KCNK6, PRDX6, CEP104, RIMBP2, PANX1, COQ6, P4HTM, ANO1, MCOLN3, BDP1, PANX2, MCOLN1, TMPRSS3, EHMT1, UCN3, SLC2A13, PANX3, RLN3, CCDC50, SLC17A8, ARSI,
MIR205, ZGLP1, LINC02210-CRHR1

Disease: Linear atrophy
UMLS: C0152459
